Organism: Homo sapiens
Source: MSigDB 2026.2.Hs, GO biological process

Members (15):
RAB31 GATA2 ANO6 CD300A NCKAP1L F2RL1 TREM2 ABCA7 CD5L ALOX15 APPL2 C3 STAP1 ITGA2 PLCG2

Gene set: GOBP_REGULATION_OF_MEMBRANE_INVAGINATION
regulation of membrane invagination
Exact source: GO:1905153
